Trichosurus vulpecula: curated Gene Ontology annotations
Source: UniProt-GOA
Evidence codes: IDA direct assay; ISS sequence or structural similarity

G protein-coupled receptor signaling pathway (biological process, GO:0007186)
- CGA (Glycoprotein hormones alpha chain): involved in, ISS
- FSHB (Follitropin subunit beta): involved in, ISS

bicarbonate transport (biological process, GO:0015701)
- CFTR (Cystic fibrosis transmembrane conductance regulator): involved in, ISS

cellular response to cAMP (biological process, GO:0071320)
- CFTR: involved in, ISS

cellular response to forskolin (biological process, GO:1904322)
- CFTR: involved in, ISS

chloride transmembrane transport (biological process, GO:1902476)
- CFTR: involved in, ISS

hemoglobin biosynthetic process (biological process, GO:0042541)
- INHA (Inhibin alpha chain): involved in, ISS

immune response (biological process, GO:0006955)
- FTH1 (Ferritin heavy chain): involved in, ISS

intracellular pH elevation (biological process, GO:0051454)
- CFTR: involved in, ISS

membrane hyperpolarization (biological process, GO:0060081)
- CFTR: involved in, ISS

multicellular organismal-level water homeostasis (biological process, GO:0050891)
- CFTR: involved in, ISS

negative regulation of cell population proliferation (biological process, GO:0008285)
- FTH1: involved in, ISS

negative regulation of ferroptosis (biological process, GO:0110076)
- FTH1: involved in, ISS

positive regulation of T-helper 1 cell cytokine production (biological process, GO:2000556)
- IL1B (Interleukin-1 beta): involved in, ISS

positive regulation of humoral immune response (biological process, GO:0002922)
- ZP3 (Zona pellucida sperm-binding protein 3): involved in, IDA PMID:19969120; involved in, IDA PMID:19709753

positive regulation of steroid biosynthetic process (biological process, GO:0010893)
- CGA: involved in, ISS

positive regulation of type II interferon production (biological process, GO:0032729)
- IL1B: involved in, ISS

regulation of neuron apoptotic process (biological process, GO:0043523)
- SIGMAR1 (Sigma non-opioid intracellular receptor 1): involved in, ISS

regulation of signaling receptor activity (biological process, GO:0010469)
- CGA: involved in, ISS

response to endoplasmic reticulum stress (biological process, GO:0034976)
- CFTR: involved in, ISS

response to growth hormone (biological process, GO:0060416)
- IGFBP5 (Insulin-like growth factor-binding protein 5): involved in, ISS

sperm capacitation (biological process, GO:0048240)
- CFTR: involved in, ISS

transepithelial water transport (biological process, GO:0035377)
- CFTR: involved in, ISS

vascular endothelial growth factor production (biological process, GO:0010573)
- TNF (Tumor necrosis factor): involved in, ISS
- IL1B: involved in, ISS

ATP hydrolysis activity (molecular function, GO:0016887)
- ACTG1 (Actin, cytoplasmic 2): enables, ISS
- CFTR: enables, ISS
- ACTB (Actin, cytoplasmic 1): enables, ISS

NADH dehydrogenase (ubiquinone) activity (molecular function, GO:0008137)
- MT-ND4L (NADH-ubiquinone oxidoreductase chain 4L): enables, ISS

bicarbonate transmembrane transporter activity (molecular function, GO:0015106)
- CFTR: enables, ISS

chloride channel activity (molecular function, GO:0005254)
- CFTR: enables, ISS

chloride channel inhibitor activity (molecular function, GO:0019869)
- CFTR: enables, ISS

chloride transmembrane transporter activity (molecular function, GO:0015108)
- CFTR: enables, ISS

copper ion binding (molecular function, GO:0005507)
- PRNP (Major prion protein): enables, ISS

ferroxidase activity (molecular function, GO:0004322)
- FTH1: enables, ISS

follicle-stimulating hormone activity (molecular function, GO:0016913)
- CGA: enables, ISS
- FSHB: enables, ISS

integrin binding (molecular function, GO:0005178)
- IL1B: enables, ISS

intracellularly ATP-gated chloride channel activity (molecular function, GO:0005260)
- CFTR: enables, ISS

Golgi apparatus (cellular component, GO:0005794)
- PRNP: located in, ISS

actin cytoskeleton (cellular component, GO:0015629)
- ACTB: located in, ISS

anchoring junction (cellular component, GO:0070161)
- SIGMAR1: located in, ISS

apical plasma membrane (cellular component, GO:0016324)
- CFTR: located in, ISS

chromatoid body (cellular component, GO:0033391)
- B2C6E9 (RNA helicase): located in, IDA PMID:10781947

cytoplasm (cellular component, GO:0005737)
- FTH1: located in, ISS

cytoplasmic vesicle (cellular component, GO:0031410)
- SIGMAR1: located in, ISS

cytoskeleton (cellular component, GO:0005856)
- ACTG1: located in, ISS
- ACTB: located in, ISS

dense body (cellular component, GO:0097433)
- ACTG1: located in, ISS
- ACTB: located in, ISS

early endosome (cellular component, GO:0005769)
- CFTR: located in, ISS

early endosome membrane (cellular component, GO:0031901)
- CFTR: located in, ISS

endoplasmic reticulum membrane (cellular component, GO:0005789)
- CFTR: located in, ISS
- SIGMAR1: located in, ISS

extracellular region (cellular component, GO:0005576)
- CGA: located in, ISS
- FSHB: located in, ISS
- INHA: located in, ISS
- IL10 (Interleukin-10): located in, ISS
- IL1B: located in, ISS

focal adhesion (cellular component, GO:0005925)
- ACTG1: located in, ISS
- ACTB: located in, ISS

follicle-stimulating hormone complex (cellular component, GO:0016914)
- CGA: part of, ISS
- FSHB: part of, ISS

lipid droplet (cellular component, GO:0005811)
- SIGMAR1: located in, ISS

lysosome (cellular component, GO:0005764)
- FTH1: located in, ISS
- IL1B: located in, ISS

membrane (cellular component, GO:0016020)
- CFTR: located in, ISS
- SIGMAR1: located in, ISS

membrane raft (cellular component, GO:0045121)
- PRNP: colocalizes with, ISS

mitochondrial inner membrane (cellular component, GO:0005743)
- MT-ND4L: located in, ISS
- MT-CYB (Cytochrome b): located in, ISS

nuclear envelope (cellular component, GO:0005635)
- SIGMAR1: located in, ISS

nuclear inner membrane (cellular component, GO:0005637)
- SIGMAR1: located in, ISS

nuclear outer membrane (cellular component, GO:0005640)
- SIGMAR1: located in, ISS

nucleus (cellular component, GO:0005634)
- CFTR: located in, ISS
- ACTB: located in, ISS

plasma membrane (cellular component, GO:0005886)
- ACTG1: located in, ISS
- CFTR: located in, ISS
- SIGMAR1: located in, ISS
- ACTB: located in, ISS
- PRNP: located in, ISS

postsynaptic density (cellular component, GO:0014069)
- SIGMAR1: located in, ISS

postsynaptic density membrane (cellular component, GO:0098839)
- SIGMAR1: located in, ISS

protein-containing complex (cellular component, GO:0032991)
- ACTB: part of, ISS

recycling endosome membrane (cellular component, GO:0055038)
- CFTR: located in, ISS

respiratory chain complex I (cellular component, GO:0045271)
- MT-ND4L: part of, ISS
